# GOBP_ERBB4_ERBB4_SIGNALING_PATHWAY

Organism: Homo sapiens
Source: MSigDB 2026.2.Hs, GO biological process

ERBB4-ERBB4 signaling pathway

Members (5):
BTC, ERBB4, EREG, NRG1, NRG4

Exact source: GO:0038138
